Disease: Corneal allograft rejection
Species: Homo sapiens
Database: DisGeNET, all sources
UMLS: C1281914
Class: Disease or Syndrome

Score below 0.1, mostly text-mined (21):
ALCAM, ARG1, HSPA8, IL17A, CXCL9, P2RX1, P2RX3, P2RX4, P2RX5, P2RX7, P2RY1, P2RY2, PTPRC, CCL4, THBS1, P2RX6, MSC, CCL4L2, P2RX2, CCL4L1, P2RX5-TAX1BP3
